# megakaryocyte development

Organism: Homo sapiens
Source: Harmonizome dataset GO Biological Process Annotations 2015
Set type: biological process

The process whose specific outcome is the progression of a megakaryocyte cell over time, from its formation to the mature structure. Megakaryocyte development does not include the steps involved in committing a cell to a megakaryocyte fate. A megakaryocyte is a giant cell 50 to 100 micron in diameter, with a greatly lobulated nucleus, found in the bone marrow. (Gene Ontology, GO_0035855)

Genes (15):
- PIP4K2A (phosphatidylinositol-5-phosphate 4-kinase type 2 alpha)
- MPIG6B (megakaryocyte and platelet inhibitory receptor G6b)
- MEIS1 (Meis homeobox 1)
- SRF (serum response factor)
- TAL1 (TAL bHLH transcription factor 1, erythroid differentiation factor)
- PTPN11 (protein tyrosine phosphatase non-receptor type 11)
- FLI1 (Fli-1 proto-oncogene, ETS transcription factor)
- ZNF385A (zinc finger protein 385A)
- PTPN6 (protein tyrosine phosphatase non-receptor type 6)
- ABI1 (abl interactor 1)
- MED1 (mediator complex subunit 1)
- NBEAL2 (neurobeachin like 2)
- ZFPM1 (zinc finger protein, FOG family member 1)
- KIT (KIT proto-oncogene, receptor tyrosine kinase)
- WASF2 (WASP family member 2)

Link: http://amigo.geneontology.org/amigo/term/GO:0035855
